# transmitter-gated monoatomic ion channel activity

Organism: Bos taurus
Source: Gene Ontology annotations
Aspect: molecular function
Evidence codes: IEA electronic annotation

Enables the transmembrane transfer of an ion by a channel that opens when a specific neurotransmitter has been bound by the channel complex or one of its constituent parts.

Genes annotated directly: enables, IEA (8):
- GABRE (gamma-aminobutyric acid type A receptor subunit epsilon)
- GLRA1 (glycine receptor alpha 1)
- GLRA3 (glycine receptor alpha 3)
- GLRA4 (glycine receptor alpha 4)
- GRIA1 (glutamate ionotropic receptor AMPA type subunit 1)
- GRIA2 (glutamate ionotropic receptor AMPA type subunit 2)
- GRIA3 (glutamate ionotropic receptor AMPA type subunit 3)
- GRIA4 (glutamate ionotropic receptor AMPA type subunit 4)

Further genes annotated to more specific terms (47):
CHRNA1 CHRNA10 CHRNA2 CHRNA3 CHRNA4 CHRNA5 CHRNA6 CHRNA7 CHRNA9 CHRNB1 CHRNB2 CHRNB3 CHRNB4 CHRND CHRNE CHRNG GABRA1 GABRA2 GABRA3 GABRA4 GABRA5 GABRA6 GABRB1 GABRB2 GABRG1
GABRG2 GABRP GABRQ GABRR2 GABRR3 GLRB GRID2 GRIK3 GRIK4 GRIK5 GRIN1 GRIN2A GRIN2B GRIN2C GRIN2D GRIN3A GRIN3B HTR3A HTR3B HTR3C LOC112441549 LOC616094

Identifier: GO:0022824
Parent terms: is a extracellular ligand-gated monoatomic ion channel activity; is a transmitter-gated channel activity
Child terms with annotated genes: glutamate-gated receptor activity (15); serotonin-gated monoatomic cation channel activity (4); GABA-gated chloride ion channel activity (10); glycine-gated chloride ion channel activity (1); transmitter-gated monoatomic ion channel activity involved in regulation of postsynaptic membrane potential (37)
